# heme B biosynthetic process

Organism: Drosophila melanogaster
Source: Gene Ontology annotations
Aspect: biological process
Evidence codes: IEA electronic annotation

The chemical reactions and pathways resulting in the formation of heme B, a Fe(II) porphyrin complex readily isolated from the hemoglobin of beef blood, but also found in other proteins including other hemoglobins, myoglobins, cytochromes P-450, catalases, peroxidases as well as b type cytochromes.

Genes annotated directly (2):
- Uros1 (Uroporphyrinogen III synthase 1): involved in, IEA
- Uros2 (Uroporphyrinogen III synthase 2): involved in, IEA

Identifier: GO:0006785
Synonyms: haem B biosynthesis; haem B biosynthetic process; heme B anabolism; heme B biosynthesis; heme B formation; heme B synthesis
Parent terms: is a heme biosynthetic process
